Therapeutic Target Database, literature-reported target

Drugs by highest clinical status
Investigative: IKI-1 (inhibitor)

Function: Acts as part of the canonical IKK complex in the conventional pathway of NF-kappa-B activation and phosphorylates inhibitors of NF-kappa-B on serine residues. These modifications allow polyubiquitination of the inhibitors and subsequent degradation by the proteasome. In turn, free NF-kappa-B is translocated into the nucleus and activates the transcription of hundreds of genes involved in immune response, growth control, or protection against apoptosis. Negatively regulates the pathway by phosphorylating the scaffold protein TAXBP1 and thus promoting the assembly of the A20/TNFAIP3 ubiquitin-editing complex (composed of A20/TNFAIP3, TAX1BP1, and the E3 ligases ITCH and RNF11). Therefore, CHUK plays a key role in the negative feedback of NF-kappa-B canonical signaling to limit inflammatory gene activation. As part of the non-canonical pathway of NF-kappa-B activation, the MAP3K14-activated CHUK/IKKA homodimer phosphorylates NFKB2/p100 associated with RelB, inducing its proteolytic processing to NFKB2/p52 and the formation of NF-kappa-B RelB-p52 complexes. In turn, these complexes regulate genes encoding molecules involved in B-cell survival and lymphoid organogenesis. Participates also in the negative feedback of the non-canonical NF-kappa-B signaling pathway by phosphorylating and destabilizing MAP3K14/NIK. Within the nucleus, phosphorylates CREBBP and consequently increases both its transcriptional and histone acetyltransferase activities. Modulates chromatin accessibility at NF-kappa-B-responsive promoters by phosphorylating histones H3 at 'Ser-10' that are subsequently acetylated at 'Lys-14' by CREBBP. Additionally, phosphorylates the CREBBP-interacting protein NCOA3. Also phosphorylates FOXO3 and may regulate this pro-apoptotic transcription factor. Serine kinase that plays an essential role in the NF-kappa-B signaling pathway which is activated by multiple stimuli such as inflammatory cytokines, bacterial or viral products, DNA damages or other cellular stresses.
EC number: EC 2.7.11.10
Class: Kinase
Synonyms: Transcription factor 16; TCF16; TCF-16; Nuclear factor NFkappaB inhibitor kinase alpha; Nuclear factor NF-kappa-B inhibitor kinase alpha; NFKBIKA; Inhibitory kappa B kinasea; Inhibitor of nuclear factor kappa-B kinase subunit alpha; IkappaB kinase A; IkBKA; IKK1; IKK-alpha; IKK-A; I-kappa-B kinase alpha; I-kappa-B kinase 1; I kappa-B kinase alpha; Conserved helix-loop-helix ubiquitous kinase
Gene: CHUK
Target: Inhibitor of nuclear factor kappa-B kinase alpha (IKKA)
